# histone H3K18ub reader activity

Organism: Xenopus laevis
Source: Gene Ontology annotations
Aspect: molecular function
Evidence codes: ISS sequence or structural similarity

A histone reader that recognizes a histone H3 ubiquitinated at lysine 18.

Genes annotated directly (2):
- dnmt1.S (DNA methyltransferase 1 S homeolog): enables, ISS
- dnmt1.L (DNA methyltransferase 1 L homeolog): enables, ISS

Identifier: GO:0140254
Parent terms: is a histone H3 reader activity
